InterPro Predicted Protein Domain Annotations
Organism: Homo sapiens
Source: Harmonizome
Protein domains predicted for gene products based on sequence similarity to known domain signatures

## Protein of unknown function DUF3754
Genes: TMEM143

## Protein of unknown function DUF4616
Genes: C14orf93

## Caskin-1
Genes: CASKIN1

## TAFII-230 TBP-binding
Genes: TAF1, TAF1L

## Nucleoplasmin
Genes: NPM1, NPM2, NPM3

## Prostate and testis expressed protein 2
Genes: PATE2

## Cysteinyl leukotriene receptor
Genes: CYSLTR1, CYSLTR2

## Protein of unknown function DUF4529
Genes: C16orf46

## eRF1 domain 2
Genes: ETF1, PELO

## Glycosyltransferase, ALG3
Genes: ALG3

## Rad9
Genes: RAD9A, RAD9B

## Friend of PRMT1 duplication
Genes: ALYREF, CHTOP

## Somatostatin receptor 3
Genes: SSTR3

## Peptidase C15, pyroglutamyl peptidase I-like
Genes: PGPEP1, PGPEP1L

## Protein of unknown function DUF423
Genes: TMEM256

## Egg jelly receptor, REJ-like
Genes: PKD1, PKD1L1, PKD1L2, PKDREJ

## Palmitoyl protein thioesterase
Genes: PPT1, PPT2

## Domain of unknown function DUF2040
Genes: NSRP1

## Phospholipase/carboxylesterase/thioesterase
Genes: LYPLA1, LYPLA2, LYPLAL1

## CLIP-associating protein, metazoan
Genes: CLASP1

## Homeobox protein Hox9
Genes: HOXA9, HOXB9, HOXC9, HOXD9

## Protein of unknown function DUF1183, TMEM66
Genes: SARAF

## Myeloma-overexpressed 2-like
Genes: COPS9

## Protein of unknown function DUF4507
Genes: INTS15

## Copper centre Cu(A)
Genes: MT-CO2

## Teashirt homologue 3
Genes: TSHZ3

## ADD domain
Genes: ATRX, DNMT3A, DNMT3B, DNMT3L

## Domain of unknown function DUF619
Genes: NAGS

## Mesothelin
Genes: MSLN

## Amidase
Genes: FAAH, FAAH2, QRSL1

